Organism: Mus musculus
Source: miEAA, GO Annotations indirect mature

microRNAs (2):
- mmu-miR-590-3p
- mmu-miR-466h-3p

microRNA set: retrograde transporter complex, Golgi to ER (GO:0061852)
